UAAAGCU
Gallus gallus, miEAA, miRBase Seed family mature

microRNAs (2):
gga-miR-9-4-3p, gga-miR-6571-5p
